Organism: Rattus norvegicus
Source: Rat Genome Database disease ontology annotations
Evidence codes: ISO sequence orthology

Genes annotated directly (1):
- Dhrs3 (dehydrogenase/reductase 3): ISO from ClinVar; ISO from OMIM

Disease: craniosynostosis-scoliosis syndrome
A vitamin metabolic disorder characterized by coronal craniosynostosis and thoracolumbar scoliosis, in association with facial dysmorphisms including midface hypoplasia and hypertelorism, and congenital heart disease, mostly atrial septal defect that has material basis in homozygous mutation in the DHRS3 gene on chromosome 1p36, resulting in pathological excess of plasma retinoic acid.
Identifier: DOID:0070691
Synonyms: CRSS
Parent terms: is a vitamin metabolic disorder; is a autosomal recessive disease; is a scoliosis; is a craniosynostosis
